Organism: Homo sapiens
Source: Alliance of Genome Resources disease annotations
Evidence codes: IAGP association of genotype and phenotype

Associated genes (1):
- C5 (complement C5): implicated, IAGP

Disease: complement component 5 deficiency
A complement deficiency that is characterized by susceptibility to recurrent bacterial infections especially to infections of enveloped organisms, and has material basis in mutation in the complement component 5 (C5) gene on chromosome 9q33.2 that encodes the fifth component of complenent, a part of the innate immune system.
Identifier: DOID:8158
Synonyms: C5D; C5 deficiency; dysfunction of the fifth component of complement (C5); Leiner disease
Parent terms: is a complement deficiency
